Organism: Mus musculus (genes given as human orthologs)
Source: Harmonizome dataset MPO Gene-Phenotype Associations
Set type: phenotype
Association: gene-phenotype associations from phenotyping studies of knockout mice
Measurement: association by various assays depending on phenotype

Genes (22):
- RTL1 (retrotransposon Gag like 1)
- HEPH (hephaestin)
- CHORDC1 (cysteine and histidine rich domain containing 1)
- TADA3 (transcriptional adaptor 3)
- NCOA6 (nuclear receptor coactivator 6)
- MECP2 (methyl-CpG binding protein 2)
- ADM (adrenomedullin)
- SLC2A3 (solute carrier family 2 member 3)
- ERN1 (endoplasmic reticulum to nucleus signaling 1)
- MAPK14 (mitogen-activated protein kinase 14)
- RB1 (RB transcriptional corepressor 1)
- MED1 (mediator complex subunit 1)
- KRT8 (keratin 8)
- STIP1 (stress induced phosphoprotein 1)
- PNPLA6 (patatin like domain 6, lysophospholipase)
- SPINT1 (serine peptidase inhibitor, Kunitz type 1)
- IGF2 (insulin like growth factor 2)
- COPS5 (COP9 signalosome subunit 5)
- CDH1 (cadherin 1)
- SSR3 (signal sequence receptor subunit 3)
- HAND1 (heart and neural crest derivatives expressed 1)
- GJB2 (gap junction protein beta 2)

Gene list: abnormal placenta physiology
any functional anomaly of the organ of metabolic interchange between fetus and mother, which is partly of embryonic origin and partly of maternal origin (Mammalian Phenotype Ontology, MP_0010038)
Link: http://www.informatics.jax.org/searches/Phat.cgi?id=MP:0010038
